Relations of Homo sapiens CDK9 in curated interaction databases, through Pathway Commons

CDK9 interacts with AAMDC (BioGRID) [PMID 24981860]; ABCD3 (BioGRID) [PMID 27684187]; ABCF2 (BioGRID) [PMID 26209609, 27684187]; ABLIM1 (BioGRID) [PMID 26209609]; ACACA (BioGRID) [PMID 27684187]; ACIN1 (BioGRID) [PMID 26209609]; ACTB (BioGRID) [PMID 26209609]; ACTBL2 (BioGRID) [PMID 26209609]; ACTC1 (BioGRID) [PMID 26209609, 30890647]; ACTG1 (BioGRID) [PMID 26209609]; ACTL6A (BioGRID) [PMID 21699904]; ACTN1 (BioGRID) [PMID 26209609]; ACTN4 (BioGRID) [PMID 26209609]; ACTR3 (BioGRID) [PMID 26209609]; ADAR (BioGRID) [PMID 26209609]; ADD1 (BioGRID) [PMID 26209609]; AFF1 (IntAct/BioGRID) [PMID 20153263, 21030982, 21729782, 23455922, 23602568, 24367103 and 7 more]; AFF3 (IntAct/BioGRID) [PMID 23455922, 23602568, 26186194, 28514442, 32707033, 33961781]; AFF4 (IntAct/BioGRID/HPRD) [PMID 12065898, 17643375, 20153263, 21729782, 21873227, 22483617 and 9 more]; AGL (BioGRID) [PMID 35831314]; AGR2 (BioGRID) [PMID 26209609]; AHNAK2 (BioGRID) [PMID 26209609]; AHSA1 (BioGRID) [PMID 27684187]; AIFM1 (BioGRID) [PMID 27684187]; AIP (IntAct/BioGRID) [PMID 23455922, 26186194, 28514442, 32707033, 33961781].
CDK9 interacts with AKR1B10 (BioGRID) [PMID 26209609]; AKR1C3 (BioGRID) [PMID 26209609]; ALDH1A1 (BioGRID) [PMID 26209609]; ALDH1B1 (BioGRID) [PMID 27684187]; ALYREF (BioGRID) [PMID 26209609]; ANLN (BioGRID) [PMID 31586073]; ANXA2 (BioGRID) [PMID 9184228, 26209609]; AR (BioGRID/HPRD) [PMID 11266437]; ARAF (BioGRID) [PMID 27684187]; ARF4 (BioGRID) [PMID 27684187]; ARHGAP17 (IntAct/BioGRID) [PMID 30021884]; ARHGEF10L (BioGRID) [PMID 32203420]; ARID3B (BioGRID) [PMID 17643375]; ARNT (BioGRID) [PMID 27684187]; ARPC3 (BioGRID) [PMID 26209609]; ARPC4 (BioGRID) [PMID 26209609]; ARPC5L (BioGRID) [PMID 26209609]; ASNS (BioGRID) [PMID 27684187]; ASPH (BioGRID) [PMID 26209609]; ATAD3A (BioGRID) [PMID 26209609]; ATF1 (BioGRID) [PMID 26209609, 29884807]; ATG16L1 (BioGRID) [PMID 30196744]; ATM (BioGRID) [PMID 24957606]; ATP1A1 (BioGRID) [PMID 20305087, 27684187]; ATP2A2 (BioGRID) [PMID 26209609, 27684187].
CDK9 interacts with ATP5F1A (BioGRID) [PMID 26209609, 27684187]; ATP5F1B (BioGRID) [PMID 26209609, 27684187]; ATP5F1C (BioGRID) [PMID 27684187]; ATP6V1H (BioGRID) [PMID 27684187]; ATR (IntAct/BioGRID) [PMID 20930849]; ATRIP (IntAct/BioGRID) [PMID 20930849]; ATXN2L (BioGRID) [PMID 24981860]; BANF1 (BioGRID) [PMID 26209609]; BARD1 (BioGRID) [PMID 22990118, 28278048]; BCL10 (IntAct/BioGRID) [PMID 21988832]; BCL2 (BioGRID) [PMID 31594641]; BMPR1A (BioGRID) [PMID 27684187]; BMS1 (BioGRID) [PMID 26209609]; BRCA1 (BioGRID) [PMID 22990118, 28278048]; BRD4 (IntAct/DIP/BioGRID) [PMID 16109376, 16109377, 16980611, 17643375, 17690245, 18039861 and 12 more]; BRDT (BioGRID) [PMID 17690245, 30554943]; C1orf35 (BioGRID) [PMID 24981860]; C2CD5 (BioGRID) [PMID 36736316]; CABLES1 (BioGRID) [PMID 36736316]; CABLES2 (BioGRID) [PMID 36736316]; CAD (BioGRID) [PMID 27684187]; CALM1 (BioGRID) [PMID 27684187]; CALM2 (BioGRID) [PMID 27684187]; CALM3 (BioGRID) [PMID 27684187]; CAPZA1 (BioGRID) [PMID 26209609].
CDK9 interacts with CAPZA2 (BioGRID) [PMID 26209609]; CAPZB (BioGRID) [PMID 26209609, 35271311]; CASK (IntAct/BioGRID) [PMID 21988832]; CAV1 (BioGRID) [PMID 26209609]; CBX3 (BioGRID) [PMID 26209609]; CBX4 (BioGRID) [PMID 24981860]; CCAR2 (BioGRID) [PMID 17643375, 22863883, 32152128]; CCDC120 (BioGRID) [PMID 27684187]; CCDC87 (BioGRID) [PMID 17643375]; CCNA2 (BioGRID) [PMID 36736316]; CCNC (DIP) [PMID 20098423]; CCND1 (BioGRID) [PMID 31594641]; CCNE1 (BioGRID) [PMID 36736316]; CCNE2 (BioGRID) [PMID 36736316]; CCNH (BioGRID) [PMID 9184228]; CCNI (BioGRID) [PMID 36736316]; CCNK (BioGRID) [PMID 10574912, 36736316]; CCNQ (BioGRID) [PMID 36736316]; CCNT1 (BIND/IntAct/DIP/BioGRID/HPRD) [PMID 9491887, 9499409, 9872325, 10465067, 10574912, 10958691 and 58 more]; CCNT2 (BIND/IntAct/BioGRID/HPRD) [PMID 9499409, 10465067, 10983978, 11713533, 16331689, 17643375 and 13 more]; CCT2 (BioGRID) [PMID 26209609]; CCT3 (BioGRID) [PMID 17643375]; CCT4 (BioGRID) [PMID 17643375, 27684187]; CCT5 (BioGRID) [PMID 17643375, 27684187]; CCT7 (HPRD) [PMID 16109376].
CDK9 interacts with CCT8 (BioGRID) [PMID 17643375, 20305087]; CDC20 (BioGRID) [PMID 36736316]; CDC34 (BioGRID/HPRD) [PMID 11689688]; CDC37 (IntAct/BioGRID) [PMID 20305087, 23455922, 24189400, 24981860, 25036637, 26186194 and 5 more]; CDC42BPA (BioGRID) [PMID 27684187]; CDC5L (IntAct/BioGRID) [PMID 20467437, 26209609]; CDC7 (IntAct/BioGRID) [PMID 21988832]; CDC73 (IntAct/DIP/BioGRID) [PMID 17643375, 26659056]; CDK12 (IntAct/BioGRID) [PMID 23455922, 23602568, 35271311]; CDK13 (BioGRID) [PMID 35271311]; CDK15 (IntAct/BioGRID) [PMID 23455922]; CDK19 (IntAct) [PMID 23746844]; CDK5R1 (BioGRID/HPRD) [PMID 12037672, 22654103, 36736316]; CDK7 (BioGRID) [PMID 9184228, 11145967, 23064645, 35271311]; CDK8 (IntAct/DIP) [PMID 20098423, 23746844]; CDKN1C (BioGRID) [PMID 20106982]; CEBPB (BioGRID) [PMID 17251582]; CENPA (IntAct/BioGRID) [PMID 26496610]; CEP63 (IntAct) [PMID 35709258]; CFL1 (BioGRID) [PMID 26209609]; CFTR (IntAct) [PMID 36012204]; CIAO1 (IntAct/BioGRID) [PMID 24981860]; CIT (BioGRID) [PMID 27684187]; CKAP5 (BioGRID) [PMID 17643375, 26209609]; CKS2 (BioGRID) [PMID 36736316].
CDK9 interacts with CLK3 (IntAct/BioGRID) [PMID 32707033]; CLSPN (IntAct/BioGRID) [PMID 20930849]; CLTC (BioGRID) [PMID 26209609]; CNOT9 (BioGRID) [PMID 17643375]; COIL (BioGRID) [PMID 34079125]; COMT (BioGRID) [PMID 27684187]; COPB2 (BioGRID) [PMID 27684187]; CORO1C (BioGRID) [PMID 26209609]; CPSF1 (BioGRID) [PMID 24981860]; CPSF2 (HPRD) [PMID 10983978]; CPSF7 (BioGRID) [PMID 24981860]; CREBBP (BioGRID) [PMID 36736316]; CSNK1A1 (BioGRID) [PMID 27684187]; CSNK1D (BioGRID) [PMID 24981860]; CSNK2A1 (BioGRID) [PMID 16741955, 35271311]; CSNK2B (BioGRID) [PMID 16741955, 17643375]; CSRP1 (BioGRID) [PMID 26209609]; CSTF3 (BioGRID) [PMID 26209609]; CTDP1 (BioGRID) [PMID 15201869, 16109377, 19914168]; CTDSPL (HPRD) [PMID 10617616]; CTNNA1 (BioGRID) [PMID 26209609]; CTNNB1 (BioGRID) [PMID 27684187]; CTR9 (IntAct/DIP/BioGRID) [PMID 24981860, 26496610, 26659056]; CTTN (BioGRID) [PMID 24981860, 26209609]; CUL1 (BioGRID/HPRD) [PMID 11689688, 12861003].
CDK9 interacts with DBN1 (BioGRID) [PMID 26209609]; DCAF13 (BioGRID) [PMID 24981860]; DDOST (BioGRID) [PMID 26209609, 35271311]; DDX17 (BioGRID) [PMID 26209609]; DDX21 (IntAct/DIP/BioGRID) [PMID 25470060, 26209609, 35271311]; DDX24 (BioGRID) [PMID 26209609]; DDX27 (BioGRID) [PMID 26209609]; DDX39A (BioGRID) [PMID 26209609]; DDX3X (BioGRID) [PMID 26209609]; DDX42 (BioGRID) [PMID 24981860]; DDX5 (BioGRID) [PMID 17643375, 26209609, 35604033]; DDX56 (BioGRID) [PMID 24981860]; DHX30 (HPRD) [PMID 17255935]; DHX9 (BioGRID) [PMID 26209609]; DLD (IntAct/BioGRID) [PMID 29128334]; DNAJB12 (BioGRID) [PMID 27684187]; DNM2 (BioGRID) [PMID 27684187]; DOCK5 (BioGRID) [PMID 26209609]; DOT1L (BioGRID) [PMID 35850772]; DPF2 (BioGRID) [PMID 28533407]; DSTN (BioGRID) [PMID 26209609]; DTYMK (BioGRID) [PMID 17643375]; EAF1 (IntAct/BioGRID) [PMID 21729782, 36036574]; EDC4 (BioGRID) [PMID 26209609]; EEF1A1 (BioGRID) [PMID 26209609, 27684187].
CDK9 interacts with EEF1A2 (BioGRID) [PMID 26209609]; EEF1B2 (BioGRID) [PMID 26209609]; EEF1D (BioGRID) [PMID 30649429]; EFTUD2 (BioGRID) [PMID 28515276]; EGLN3 (BioGRID) [PMID 26972000]; EHD2 (BioGRID) [PMID 26209609]; EIF2S3 (BioGRID) [PMID 26209609]; EIF4E (BioGRID) [PMID 26209609]; EIF4G1 (BioGRID) [PMID 26209609]; EIF4G2 (BioGRID) [PMID 26209609]; ELAVL1 (BioGRID) [PMID 19322201]; ELK1 (BioGRID) [PMID 34161765]; ELL (IntAct/BioGRID) [PMID 21729782, 32152128, 36036574]; ELL2 (IntAct/BioGRID) [PMID 21729782, 21873227, 22483617, 27684187, 32479599]; ELL3 (IntAct) [PMID 21729782]; EMD (BioGRID) [PMID 26209609]; EML4 (BioGRID) [PMID 26209609]; EP300 (BioGRID) [PMID 33742100, 35831314]; ESPL1 (BioGRID) [PMID 36736316]; ESR2 (BioGRID) [PMID 29509190]; EWSR1 (BioGRID) [PMID 26209609]; EXOSC3 (BioGRID) [PMID 26209609]; EXOSC4 (BioGRID) [PMID 26209609]; EXOSC5 (BioGRID) [PMID 17643375]; FAM76B (BioGRID) [PMID 24981860].
CDK9 interacts with FBXL19 (BioGRID) [PMID 28453857]; FBXO25 (BioGRID) [PMID 23940030]; FBXO32 (BioGRID) [PMID 33462405]; FGFR1 (IntAct/BioGRID) [PMID 23602568]; FGFR4 (IntAct/BioGRID) [PMID 23455922]; FGR (BioGRID) [PMID 26186194]; FIBP (BioGRID) [PMID 36736316]; FIP1L1 (BioGRID) [PMID 24981860]; FKBP3 (BioGRID) [PMID 26209609]; FKBP5 (IntAct/BioGRID) [PMID 17643375, 23455922, 23602568, 24981860, 25036637, 26186194 and 5 more]; FLII (BioGRID) [PMID 26209609]; FLNA (BioGRID) [PMID 26209609]; FLNB (BioGRID) [PMID 26209609]; FTL (BioGRID) [PMID 26209609]; FTSJ3 (BioGRID) [PMID 26209609]; FUBP1 (BioGRID) [PMID 26209609]; FUBP3 (BioGRID) [PMID 26209609]; FUS (BioGRID) [PMID 26209609, 29884807]; G3BP2 (BioGRID) [PMID 26209609]; GANAB (BioGRID) [PMID 27684187]; GAPDH (BioGRID) [PMID 26209609]; GATA6 (BioGRID) [PMID 20081228]; GFPT1 (BioGRID) [PMID 27684187]; GNB2 (BioGRID) [PMID 27684187]; GRN (IntAct/BioGRID/HPRD) [PMID 12588988, 32814053, 35831314].
CDK9 interacts with GSKIP (BioGRID) [PMID 36736316]; GSN (BioGRID) [PMID 26209609]; GSS (BioGRID) [PMID 22939629]; GTF2F1 (BioGRID) [PMID 12591939, 22939629, 30415952]; GTF2H4 (BioGRID) [PMID 36736316]; H1-3 (BioGRID) [PMID 26209609]; H1-4 (BioGRID) [PMID 26209609]; H2AC18 (BioGRID) [PMID 26209609]; H2AC19 (BioGRID) [PMID 26209609]; H2AX (BioGRID) [PMID 26209609]; H2BC1 (BioGRID) [PMID 26209609]; H2BC13 (BioGRID) [PMID 26209609]; H2BC21 (BioGRID) [PMID 24837678]; H3C1 (BioGRID) [PMID 26209609]; H3C10 (BioGRID) [PMID 26209609]; H3C11 (BioGRID) [PMID 26209609]; H3C12 (BioGRID) [PMID 26209609]; H3C13 (BioGRID) [PMID 26209609]; H3C14 (BioGRID) [PMID 26209609]; H3C15 (BioGRID) [PMID 26209609]; H3C2 (BioGRID) [PMID 26209609]; H3C3 (BioGRID) [PMID 26209609]; H3C4 (BioGRID) [PMID 26209609]; H3C6 (BioGRID) [PMID 26209609]; H3C7 (BioGRID) [PMID 26209609].
CDK9 interacts with H3C8 (BioGRID) [PMID 26209609]; H4C1 (BioGRID) [PMID 26209609]; H4C11 (BioGRID) [PMID 26209609]; H4C12 (BioGRID) [PMID 26209609]; H4C13 (BioGRID) [PMID 26209609]; H4C14 (BioGRID) [PMID 26209609]; H4C15 (BioGRID) [PMID 26209609]; H4C16 (BioGRID) [PMID 26209609]; H4C2 (BioGRID) [PMID 26209609]; H4C3 (BioGRID) [PMID 26209609]; H4C4 (BioGRID) [PMID 26209609]; H4C5 (BioGRID) [PMID 26209609]; H4C6 (BioGRID) [PMID 26209609]; H4C8 (BioGRID) [PMID 26209609]; H4C9 (BioGRID) [PMID 26209609]; HCK (IntAct/BioGRID) [PMID 31980649]; HDAC1 (HPRD) [PMID 17255935]; HDAC3 (HPRD) [PMID 17255935]; HDAC4 (BioGRID) [PMID 27684187]; HEXIM1 (IntAct/DIP/BioGRID/HPRD) [PMID 12832472, 14580347, 15169877, 15201869, 15713661, 15713662 and 21 more]; HEXIM2 (IntAct/BioGRID/HPRD) [PMID 15713661, 15713662, 17643375, 23455922, 26186194, 27684187 and 4 more]; HIF1A (BioGRID) [PMID 27320910]; HINT1 (IntAct/BioGRID) [PMID 26186194, 28514442, 33961781]; HIRIP3 (BioGRID) [PMID 36736316]; HLA-A (BioGRID) [PMID 27684187].
CDK9 interacts with HLTF (IntAct/BioGRID) [PMID 21988832]; HMGB3 (BioGRID) [PMID 26209609]; HNRNPA0 (BioGRID) [PMID 17643375]; HNRNPA1 (BioGRID) [PMID 17643375, 26209609]; HNRNPA2B1 (BioGRID) [PMID 17643375, 26209609]; HNRNPA3 (BioGRID) [PMID 26209609]; HNRNPC (BioGRID) [PMID 26209609]; HNRNPD (BioGRID) [PMID 17643375]; HNRNPH1 (BioGRID) [PMID 17643375]; HNRNPK (BioGRID) [PMID 17643375, 26209609]; HNRNPL (BioGRID) [PMID 26209609]; HNRNPM (BioGRID) [PMID 26209609]; HNRNPR (BioGRID) [PMID 17643375, 26209609]; HNRNPU (BioGRID) [PMID 17643375, 26209609]; HP1BP3 (BioGRID) [PMID 26209609]; HSP90AA1 (IntAct/BioGRID) [PMID 20305087, 22939624, 23455922, 25036637, 26186194, 27684187 and 3 more]; HSP90AA4P (IntAct) [PMID 28514442]; HSP90AA5P (IntAct/BioGRID) [PMID 26186194, 28514442, 33961781]; HSP90AB1 (IntAct/BioGRID) [PMID 17643375, 22939624, 23455922, 26186194, 27684187, 28514442 and 2 more]; HSP90AB3P (IntAct/BioGRID) [PMID 26186194, 28514442, 33961781]; HSP90AB4P (IntAct/BioGRID) [PMID 26186194, 28514442, 33961781]; HSPA1A (BioGRID/HPRD) [PMID 10617616, 26209609, 27684187]; HSPA1B (BioGRID/HPRD) [PMID 10617616, 26209609, 27684187]; HSPA2 (BioGRID) [PMID 17643375]; HSPA5 (BioGRID) [PMID 17643375].
CDK9 interacts with HSPA6 (BioGRID) [PMID 17643375, 26209609]; HSPA7 (BioGRID) [PMID 10617616, 26209609, 27684187]; HSPA8 (BioGRID) [PMID 26209609, 27684187]; HSPA9 (BioGRID) [PMID 27684187]; HSPB1 (BioGRID) [PMID 26209609]; HSPD1 (BioGRID) [PMID 17643375]; HTATSF1 (BioGRID/HPRD) [PMID 9649438, 35831314]; HTRA4 (IntAct/BioGRID) [PMID 31470122]; HUWE1 (BioGRID) [PMID 27684187]; IARS1 (BioGRID) [PMID 27684187]; IDH3B (BioGRID) [PMID 27684187]; IGF2BP1 (BioGRID) [PMID 17643375, 26209609]; IGF2BP2 (BioGRID) [PMID 17643375]; IL1A (BioGRID) [PMID 31953354]; IL1B (BioGRID) [PMID 31953354]; IL31RA (BioGRID) [PMID 36736316]; IL6ST (BioGRID/HPRD) [PMID 12386808]; ILF2 (BioGRID) [PMID 17643375]; ILF3 (BioGRID) [PMID 26209609]; ILKAP (BioGRID) [PMID 26344197]; IMMT (BioGRID) [PMID 9184228, 26209609, 27684187]; IMP3 (BioGRID) [PMID 26209609]; INTS1 (BioGRID) [PMID 36736316]; INTS2 (BioGRID) [PMID 36736316]; IQGAP1 (BioGRID) [PMID 26209609, 27684187].
CDK9 interacts with JMJD6 (IntAct) [PMID 24360279]; KAT2B (IntAct) [PMID 21098020]; KHSRP (BioGRID) [PMID 26209609]; KIF14 (BioGRID) [PMID 31586073]; KIF23 (BioGRID) [PMID 31586073]; KIF5B (BioGRID) [PMID 26209609]; KLC4 (IntAct/BioGRID) [PMID 26496610]; KMT2A (IntAct/BioGRID) [PMID 20153263, 20854876, 22094252]; KPNA2 (BioGRID) [PMID 17643375]; KPNB1 (BioGRID) [PMID 26209609]; KRT10 (BioGRID) [PMID 26209609]; KRT18 (BioGRID) [PMID 26209609]; KRT19 (BioGRID) [PMID 26209609]; KRT2 (BioGRID) [PMID 26209609]; KRT7 (BioGRID) [PMID 26209609]; KRT8 (BioGRID) [PMID 26209609]; LANCL2 (BioGRID) [PMID 22939629]; LARP1 (BioGRID) [PMID 26209609]; LARP4 (BioGRID) [PMID 26209609]; LARP7 (IntAct/DIP/BioGRID) [PMID 17643375, 18281698, 18483487, 20562857, 23455922, 23602568 and 12 more]; LASP1 (BioGRID) [PMID 26209609]; LBR (BioGRID) [PMID 26209609]; LBX2 (IntAct/BioGRID) [PMID 32296183]; LMNB1 (BioGRID) [PMID 26209609]; LMO7 (BioGRID) [PMID 26209609].
CDK9 interacts with LRRC59 (BioGRID) [PMID 26209609]; LRRFIP2 (BioGRID) [PMID 26209609]; LRRK2 (IntAct) [PMID 31046837]; MAP2K2 (BioGRID) [PMID 27684187]; MAP2K3 (BioGRID) [PMID 27684187]; MAP4 (BioGRID) [PMID 26209609]; MARS1 (BioGRID) [PMID 20305087, 27684187]; MATR3 (BioGRID) [PMID 17643375]; MBP (BioGRID) [PMID 8170997, 15328539]; MDFIC (BioGRID) [PMID 12944466]; MDM2 (BioGRID) [PMID 19617712]; MED1 (DIP/BioGRID/HPRD) [PMID 16109376, 20098423, 20133760]; MED12 (DIP/BioGRID/HPRD) [PMID 16109376, 20098423, 20133760]; MED13 (DIP) [PMID 20098423]; MED14 (HPRD) [PMID 16109376]; MED15 (DIP) [PMID 20098423]; MED17 (HPRD) [PMID 16109376]; MED21 (HPRD) [PMID 9872325]; MED24 (HPRD) [PMID 16109376]; MED26 (IntAct/BioGRID) [PMID 21729782]; MED28 (BioGRID) [PMID 20133760]; MEN1 (BioGRID) [PMID 35850772]; MEPCE (IntAct/BioGRID) [PMID 17643375, 23455922, 23602568, 24367103, 24981860, 26186194 and 6 more]; METTL17 (BioGRID) [PMID 24981860]; METTL3 (IntAct/BioGRID) [PMID 29507755].
CDK9 interacts with MFAP1 (BioGRID) [PMID 24981860]; MGST1 (BioGRID) [PMID 26209609]; MLH1 (BioGRID) [PMID 27684187]; MLLT1 (IntAct/BioGRID) [PMID 19956800, 20153263, 20431927, 21729782, 21873227, 22483617 and 8 more]; MLLT3 (IntAct/DIP/BioGRID) [PMID 20431927, 20854876, 21729782, 21873227, 22094252, 23455922 and 8 more]; MOB3C (BioGRID) [PMID 37536630]; MRI1 (BioGRID) [PMID 35831314]; MROH7 (BioGRID) [PMID 26209609]; MRPL12 (BioGRID) [PMID 26209609]; MRPL41 (BioGRID) [PMID 26209609]; MRPS14 (BioGRID) [PMID 26209609]; MRPS27 (BioGRID) [PMID 17643375]; MSH2 (BioGRID) [PMID 20305087, 27684187]; MSL1 (BioGRID) [PMID 24837678]; MSL2 (BioGRID) [PMID 24837678]; MSN (BioGRID) [PMID 26209609]; MTHFD1L (BioGRID) [PMID 26209609]; MYBBP1A (HPRD) [PMID 17255935]; MYBL2 (BioGRID/HPRD) [PMID 10656684]; MYC (BioGRID) [PMID 11673469, 12944920, 17700062, 19818711, 26687678, 30415952 and 1 more]; MYH10 (BioGRID) [PMID 26209609, 27684187]; MYH14 (BioGRID) [PMID 26209609]; MYH9 (BioGRID) [PMID 26209609]; MYL12A (BioGRID) [PMID 26209609]; MYL12B (BioGRID) [PMID 26209609].
CDK9 interacts with MYL6 (BioGRID) [PMID 26209609]; MYO10 (BioGRID) [PMID 36861887]; MYO18A (BioGRID) [PMID 26209609]; MYO1C (BioGRID) [PMID 26209609]; MYO1D (BioGRID) [PMID 27684187]; MYO1E (BioGRID) [PMID 26209609]; MYO5A (BioGRID) [PMID 26209609]; NBN (BioGRID/HPRD) [PMID 9258347, 30179224]; NCL (BioGRID/HPRD) [PMID 10983978, 26209609, 35831314]; NCOR1 (HPRD) [PMID 17255935]; NDC80 (IntAct/BioGRID) [PMID 24981860]; NDUFA4 (BioGRID) [PMID 26209609]; NFKB1 (HPRD) [PMID 12173051]; NFX1 (BioGRID) [PMID 31059266]; NGEF (BioGRID) [PMID 32203420]; NLRP1 (BioGRID) [PMID 26209609]; NOL7 (BioGRID) [PMID 26209609]; NONO (BioGRID) [PMID 26209609]; NOP2 (BioGRID) [PMID 26209609]; NPM1 (BioGRID) [PMID 26209609]; NPM3 (BioGRID) [PMID 26209609]; NR2E3 (HPRD) [PMID 17255935]; NRCAM (BioGRID) [PMID 35831314]; NSRP1 (BioGRID) [PMID 24981860]; NSUN2 (BioGRID) [PMID 27684187].
CDK9 interacts with NUFIP1 (BioGRID) [PMID 15107825]; NUFIP2 (BioGRID) [PMID 24981860]; NUMA1 (BioGRID) [PMID 26209609]; NUP107 (BioGRID) [PMID 26209609]; NUP155 (BioGRID) [PMID 26209609]; NUP205 (BioGRID) [PMID 26209609]; NUP214 (BioGRID) [PMID 26209609]; NUP35 (BioGRID) [PMID 26209609]; NUP98 (BioGRID) [PMID 26209609]; NUPR1 (BioGRID) [PMID 32780723]; OCRL (BioGRID) [PMID 32203420]; OGT (BioGRID) [PMID 32994395]; OPA1 (BioGRID) [PMID 27684187]; OST4 (BioGRID) [PMID 35271311]; OVOL2 (BioGRID) [PMID 35896951]; OXSR1 (BioGRID) [PMID 22939629]; P4HA1 (BioGRID) [PMID 20305087]; P4HB (BioGRID) [PMID 27684187]; PABPC1 (BioGRID) [PMID 26209609]; PABPN1 (BioGRID) [PMID 26209609]; PAF1 (IntAct/DIP/BioGRID) [PMID 21873227, 24837678, 26659056]; PARP1 (BioGRID) [PMID 26209609]; PAXIP1 (BioGRID) [PMID 22990118]; PCBP1 (BioGRID) [PMID 26209609, 27684187]; PCBP2 (BioGRID) [PMID 17643375, 27684187].
CDK9 interacts with PDCD11 (BioGRID) [PMID 26209609]; PDHA1 (BioGRID) [PMID 27684187]; PELO (BioGRID) [PMID 27684187]; PFKL (BioGRID) [PMID 27684187]; PFN1 (BioGRID) [PMID 26209609, 33596420]; PGC (BioGRID) [PMID 18200011]; PHGDH (BioGRID) [PMID 27684187]; PHKA1 (BioGRID) [PMID 26186194, 28514442, 33961781]; PICALM (BioGRID) [PMID 26209609]; PIN1 (HPRD) [PMID 11575923]; PJA2 (BioGRID) [PMID 28345603]; PKM (BioGRID) [PMID 26209609]; PLEC (BioGRID) [PMID 22863883, 26209609]; PLS3 (BioGRID) [PMID 26209609]; PMS1 (BioGRID) [PMID 17148452]; PNN (BioGRID) [PMID 26209609]; POLR2A (BIND/IntAct/DIP/BioGRID/HPRD) [PMID 8416977, 10983978, 11278802, 11575923, 12036313, 12052871 and 22 more]; POLR2C (BioGRID) [PMID 34079125]; PPARGC1A (HPRD) [PMID 10983978]; PPIA (BioGRID) [PMID 26209609]; PPIL4 (BioGRID) [PMID 24981860]; PPM1A (IntAct) [PMID 18829461]; PPP1CA (BioGRID) [PMID 26209609]; PPP1R10 (BioGRID) [PMID 24981860]; PPP1R12A (BioGRID) [PMID 26209609].
CDK9 interacts with PPP1R9B (BioGRID) [PMID 26209609]; PPP2R1A (BioGRID) [PMID 27684187]; PPP5C (IntAct/BioGRID) [PMID 28330616]; PRDX1 (BioGRID) [PMID 26209609]; PRDX2 (BioGRID) [PMID 27684187]; PRKDC (BioGRID) [PMID 26209609, 27684187]; PRKN (BioGRID) [PMID 35256949]; PRODH2 (BioGRID) [PMID 15713662]; PRP4K (BioGRID) [PMID 24981860]; PRPF40A (BioGRID) [PMID 24981860]; PRRC2C (BioGRID) [PMID 26209609]; PSMC5 (BioGRID) [PMID 27684187]; PSMD2 (IntAct) [PMID 25036637]; PSMD4 (BioGRID) [PMID 27684187]; PSPC1 (BioGRID) [PMID 24981860]; PTBP1 (BioGRID) [PMID 26209609]; PTPN6 (BioGRID) [PMID 35938192]; RACK1 (BioGRID) [PMID 26209609, 27684187]; RAD21 (BioGRID) [PMID 22145905]; RALY (BioGRID) [PMID 26209609]; RAN (BioGRID) [PMID 26209609]; RARA (BioGRID) [PMID 26209609]; RB1 (BioGRID/HPRD) [PMID 8170997, 8870681, 9258347, 12037672, 35831314]; RBBP4 (HPRD) [PMID 17255935]; RBBP7 (HPRD) [PMID 17255935].
CDK9 interacts with RBL1 (BioGRID/HPRD) [PMID 17255935, 36736316]; RBL2 (BioGRID) [PMID 36736316]; RBM14 (BioGRID) [PMID 26209609]; RBM15B (BioGRID) [PMID 24981860]; RBM25 (BioGRID) [PMID 24981860]; RBM27 (BioGRID) [PMID 26209609]; RBM34 (BioGRID) [PMID 26209609]; RBM39 (BioGRID) [PMID 17643375]; RBM8A (BioGRID) [PMID 35271311]; RCHY1 (BioGRID) [PMID 23603988]; RCL1 (BioGRID) [PMID 24981860, 26209609]; RECQL4 (BioGRID) [PMID 29229926]; RELA (BioGRID/HPRD) [PMID 12173051]; RFC3 (BioGRID) [PMID 27684187]; RFC4 (BioGRID) [PMID 17643375]; RMND5B (IntAct/BioGRID) [PMID 21988832]; RN7SK (BioGRID) [PMID 11713532, 11713533, 14580347, 15713661, 16109377, 18483487 and 1 more]; RNF20 (BioGRID) [PMID 24837678]; RNF40 (BioGRID) [PMID 24837678]; RPL10A (BioGRID) [PMID 26209609]; RPL13 (BioGRID) [PMID 26209609]; RPL15 (BioGRID) [PMID 26209609]; RPL17 (BioGRID) [PMID 26209609]; RPL18 (BioGRID) [PMID 26209609]; RPL18A (BioGRID) [PMID 26209609].
CDK9 interacts with RPL21 (BioGRID) [PMID 26209609]; RPL23 (BioGRID) [PMID 26209609]; RPL23A (BioGRID) [PMID 26209609]; RPL24 (BioGRID) [PMID 26209609]; RPL26L1 (BioGRID) [PMID 26209609]; RPL27A (BioGRID) [PMID 26209609, 27684187]; RPL28 (BioGRID) [PMID 26209609]; RPL30 (BioGRID) [PMID 26209609]; RPL31 (BioGRID) [PMID 26209609]; RPL4 (BioGRID) [PMID 26209609]; RPL6 (BioGRID) [PMID 26209609]; RPL7 (BioGRID) [PMID 26209609]; RPL7A (BioGRID) [PMID 26209609]; RPLP0 (BioGRID) [PMID 26209609]; RPLP1 (BioGRID) [PMID 26209609]; RPN1 (BioGRID) [PMID 20305087, 27684187]; RPN2 (BioGRID) [PMID 27684187]; RPS10 (BioGRID) [PMID 26209609]; RPS11 (BioGRID) [PMID 26209609]; RPS13 (BioGRID) [PMID 26209609]; RPS15 (BioGRID) [PMID 26209609]; RPS15A (BioGRID) [PMID 27684187]; RPS16 (BioGRID) [PMID 26209609]; RPS17 (BioGRID) [PMID 26209609]; RPS18 (BioGRID) [PMID 26209609].
CDK9 interacts with RPS19 (BioGRID) [PMID 24981860, 26209609]; RPS2 (BioGRID) [PMID 26209609]; RPS20 (BioGRID) [PMID 26209609, 27684187]; RPS25 (BioGRID) [PMID 26209609]; RPS26 (BioGRID) [PMID 26209609]; RPS27 (BioGRID) [PMID 27684187]; RPS3 (BioGRID) [PMID 26209609]; RPS3A (BioGRID) [PMID 26209609]; RPS4X (BioGRID) [PMID 17643375, 26209609, 27684187]; RPS5 (BioGRID) [PMID 26209609, 27684187]; RPS6 (BioGRID) [PMID 26209609]; RPS7 (BioGRID) [PMID 26209609]; RPS8 (BioGRID) [PMID 26209609]; RPS9 (BioGRID) [PMID 26209609]; RPSA (BioGRID) [PMID 24981860]; RRAGB (HPRD) [PMID 11282025]; RRBP1 (BioGRID) [PMID 26209609]; RRP15 (BioGRID) [PMID 26209609]; RRS1 (BioGRID) [PMID 26209609]; RTCB (BioGRID) [PMID 26209609]; RUVBL1 (BioGRID) [PMID 17643375, 27684187]; RUVBL2 (BioGRID) [PMID 17643375, 27684187]; S100A10 (BioGRID) [PMID 26209609]; SAFB (BioGRID) [PMID 26209609]; SART1 (BioGRID) [PMID 24981860].
CDK9 interacts with SART3 (BioGRID) [PMID 17643375]; SCAPER (BioGRID) [PMID 36736316]; SEC31A (BioGRID) [PMID 22939629]; SEPHS2 (BioGRID) [PMID 35831314]; SEPTIN11 (BioGRID) [PMID 26209609]; SEPTIN7 (BioGRID) [PMID 26209609]; SEPTIN9 (BioGRID) [PMID 26209609]; SERBP1 (BioGRID) [PMID 26209609]; SERPINH1 (BioGRID/HPRD) [PMID 11572868, 26209609, 27684187]; SETD1B (BioGRID) [PMID 22939629]; SF3A1 (BioGRID) [PMID 26209609]; SF3A3 (BioGRID) [PMID 26209609]; SF3B1 (BioGRID) [PMID 26209609]; SF3B2 (BioGRID) [PMID 26209609]; SFPQ (BioGRID) [PMID 26209609]; SFXN1 (BioGRID) [PMID 26209609]; SIN3A (HPRD) [PMID 17255935]; SIPA1L1 (BioGRID) [PMID 26209609]; SIPA1L3 (BioGRID) [PMID 26209609]; SIRT7 (BioGRID) [PMID 28655758]; SKIC2 (BioGRID) [PMID 12861003]; SKP1 (BioGRID) [PMID 11689688]; SKP2 (BioGRID/HPRD) [PMID 11689688, 12861003, 36736316]; SLC25A1 (BioGRID) [PMID 27684187]; SLC25A22 (BioGRID) [PMID 27684187].
CDK9 interacts with SLC25A3 (BioGRID) [PMID 27684187]; SLC25A5 (BioGRID) [PMID 26209609]; SLIRP (BioGRID) [PMID 26209609]; SLTM (BioGRID) [PMID 26209609]; SMAD1 (IntAct/BioGRID) [PMID 19914168]; SMAD2 (BioGRID) [PMID 19914168]; SMAD3 (IntAct/BioGRID) [PMID 19914168]; SMC2 (BioGRID) [PMID 22863883, 27684187]; SMC3 (BioGRID) [PMID 27684187]; SMC4 (BioGRID) [PMID 22863883, 27684187]; SNRNP70 (BioGRID) [PMID 29802200]; SNRPD2 (BioGRID) [PMID 26209609]; SNRPD2P1 (BioGRID) [PMID 17643375]; SNRPE (BioGRID) [PMID 26209609]; SNU13 (BioGRID) [PMID 26209609]; SNW1 (IntAct/BioGRID) [PMID 19818711, 20467437, 26209609, 35831314]; SPDYE4 (IntAct) [PMID 35016035]; SPTAN1 (BioGRID) [PMID 26209609]; SPTB (BioGRID) [PMID 33961781]; SPTBN1 (BioGRID) [PMID 26209609]; SQSTM1 (BioGRID) [PMID 9184228, 26209609]; SRCAP (BioGRID) [PMID 22939629]; SRP14 (BioGRID) [PMID 26209609]; SRP68 (BioGRID) [PMID 35271311]; SRPK2 (BioGRID) [PMID 35271311].
CDK9 interacts with SRRM2 (BioGRID) [PMID 26209609]; SRSF7 (BioGRID) [PMID 26209609]; SRSF9 (BioGRID) [PMID 26209609]; SSRP1 (BioGRID) [PMID 26209609]; STAT1 (BioGRID) [PMID 26209609]; STAT3 (IntAct/BioGRID) [PMID 15286705]; STAU1 (BioGRID) [PMID 26209609]; STIP1 (IntAct/BioGRID) [PMID 23602568]; STK26 (BioGRID) [PMID 27684187]; STK36 (HPRD) [PMID 9557739]; SUPT16H (IntAct/BioGRID) [PMID 20603019, 35831314]; SUPT5H (IntAct/DIP/BioGRID/HPRD) [PMID 10958691, 11145967, 14580347, 15201869, 16327805, 23064645 and 1 more]; SYDE1 (IntAct/BioGRID) [PMID 32203420]; SYNCRIP (BioGRID) [PMID 17643375, 26209609]; TAF15 (BioGRID) [PMID 29884807]; TAF2 (BioGRID) [PMID 24981860]; TAF7 (BioGRID) [PMID 18391197]; TAGLN (IntAct) [PMID 32774160]; TAGLN2 (BioGRID) [PMID 26209609]; TAL1 (IntAct/BioGRID) [PMID 20603019]; TARBP2 (BioGRID) [PMID 14585207]; TARDBP (BioGRID) [PMID 26209609, 27684187]; TBCB (BioGRID) [PMID 27684187]; TBK1 (BioGRID) [PMID 37506885]; TBL3 (HPRD) [PMID 17255935].
CDK9 interacts with TBP (DIP) [PMID 20562857]; TCEA1 (IntAct/DIP/BioGRID) [PMID 20562857, 21127351]; TCOF1 (BioGRID) [PMID 26209609]; TERF1 (BioGRID) [PMID 20811636]; TERF2 (BioGRID) [PMID 20811636]; TERF2IP (BioGRID) [PMID 34079125]; TGFB1 (BioGRID) [PMID 27684187]; TIPARP (BioGRID) [PMID 35439318]; TJP1 (BioGRID) [PMID 26209609]; TMEM33 (BioGRID) [PMID 26209609]; TMEM94 (BioGRID) [PMID 36736316]; TMOD3 (BioGRID) [PMID 26209609]; TMPO (BioGRID) [PMID 26209609]; TOP1 (BioGRID) [PMID 24981860]; TOP3B (BioGRID) [PMID 35748872]; TOX4 (BioGRID) [PMID 24981860]; TP53 (BioGRID/HPRD) [PMID 16552184, 16741955, 17942552]; TPM1 (BioGRID) [PMID 26209609]; TPM2 (BioGRID) [PMID 26209609]; TPM3 (BioGRID) [PMID 26209609]; TPM4 (BioGRID) [PMID 26209609]; TPR (BioGRID) [PMID 26209609]; TRAF2 (BioGRID/HPRD) [PMID 9827693]; TRAP1 (IntAct/BioGRID) [PMID 23455922]; TRIM14 (BioGRID) [PMID 29053956].
CDK9 interacts with TRIM28 (BioGRID) [PMID 17643375, 29955894, 30652970, 32402252, 35031618]; TRIM33 (IntAct/BioGRID) [PMID 20603019]; TRIM67 (BioGRID) [PMID 36215168]; TRIP12 (BioGRID) [PMID 17643375]; TTC14 (BioGRID) [PMID 36736316]; TUBA1A (BioGRID) [PMID 26209609]; TUBA1B (BioGRID) [PMID 26209609]; TUBB (BioGRID) [PMID 26209609]; TUBB3 (BioGRID) [PMID 26209609, 27684187]; TUBB4B (BioGRID) [PMID 17643375, 27684187]; TUBB6 (BioGRID) [PMID 27684187]; TULP3 (BioGRID) [PMID 33187986]; TWF1 (BioGRID) [PMID 26209609]; TWIST1 (IntAct) [PMID 24525235]; U2AF2 (DIP) [PMID 20562857]; UBE2A (BioGRID) [PMID 22592529]; UBE2L6 (BioGRID) [PMID 27684187]; UBE2S (BioGRID) [PMID 22939629]; UBL4A (BioGRID) [PMID 17643375]; UBR5 (BioGRID) [PMID 21127351]; UNC45A (BioGRID) [PMID 27684187]; UQCRFS1 (BioGRID) [PMID 26209609]; VAPA (BioGRID) [PMID 26209609]; VARS1 (BioGRID) [PMID 26209609]; VDAC2 (BioGRID) [PMID 26209609].
CDK9 interacts with VIL1 (BioGRID) [PMID 26209609]; VIM (BioGRID) [PMID 26209609]; WARS2 (HPRD) [PMID 11884399]; WDR82 (BioGRID) [PMID 24981860]; WWP2 (BioGRID) [PMID 31048545]; XRCC3 (IntAct/BioGRID) [PMID 26496610]; XRCC6 (BioGRID) [PMID 26209609]; XRN2 (BioGRID) [PMID 26209609]; YBX1 (BioGRID) [PMID 17643375]; YBX3 (BioGRID) [PMID 26209609]; YES1 (BioGRID) [PMID 27684187]; YWHAG (IntAct/BioGRID) [PMID 36931259]; YWHAH (IntAct/BioGRID) [PMID 36931259]; YY1 (BioGRID) [PMID 24981860]; ZC3H13 (BioGRID) [PMID 20133760]; ZNF330 (BioGRID) [PMID 34079125]; ZNF638 (BioGRID) [PMID 26209609]; ZRANB1 (BioGRID) [PMID 35944360].
CDK9 is in a complex with AFF1 (CORUM) [PMID 20159561]; AFF4 (CORUM) [PMID 20159561]; BRD4 (CORUM) [PMID 16109376, 16109377]; CCNK (CORUM) [PMID 10574912]; CCNT1 (IntAct/CORUM) [PMID 9499409, 10574912, 10733565, 10866664, 10983978, 11145967 and 14 more]; CCNT2 (IntAct/CORUM) [PMID 9499409, 10733565, 10866664, 12494448, 14681455, 16109376 and 3 more]; CDK7 (CORUM) [PMID 15546612]; CDK8 (CORUM) [PMID 15546612]; CPSF2 (CORUM) [PMID 10983978]; EAF1 (CORUM) [PMID 20159561]; ELL (CORUM) [PMID 20159561]; ELL2 (CORUM) [PMID 20159561]; ELL3 (CORUM) [PMID 20159561]; EP300 (CORUM) [PMID 15546612]; GRN (CORUM) [PMID 12588988]; HEXIM1 (CORUM) [PMID 12832472, 14580347, 16109377, 18483487]; HTATSF1 (CORUM) [PMID 10393184]; IL6ST (CORUM) [PMID 12386808]; INPP5K (CORUM) [PMID 15546612]; LARP7 (CORUM) [PMID 18483487]; MAML1 (CORUM) [PMID 15546612]; MED1 (CORUM) [PMID 15546612, 16109376, 16109377]; MED12 (CORUM) [PMID 16109376]; MED14 (CORUM) [PMID 16109376]; MED17 (CORUM) [PMID 16109376].
CDK9 is in a complex with MED24 (CORUM) [PMID 16109376]; MLLT1 (CORUM) [PMID 20159561]; MLLT3 (CORUM) [PMID 20159561]; NCL (CORUM) [PMID 10393184, 10983978]; NOTCH1 (CORUM) [PMID 15546612]; POLR2A (CORUM) [PMID 10393184, 10983978, 15546612]; PPARGC1A (CORUM) [PMID 10983978]; RBPJ (CORUM) [PMID 15546612]; SKP2 (CORUM) [PMID 11689688]; SUPT16H (CORUM) [PMID 15546612]; SUPT5H (CORUM) [PMID 10393184, 11145967]; SUPT6H (CORUM) [PMID 15546612].